NEUROD2 (neuronal differentiation 2)
Homo sapiens, ChEA3 tissue library, liver

Content: genes co-expressed with the factor in samples of this tissue

Co-expressed genes (300):
PRRG3, LRRC69, KCNJ2, NEUROD1, RPSAP48, RPS6KA6, NCALD, FGF23, SINHCAFP3, RP11-38O23.4, CNNM2, KCNJ3, LPAR4, ZPR1, BTBD9, AC006509.7, NDUFA5, ZNF121, RNF168, SLA2, HDIP1, CAMTA1, SLITRK5, CRBN, RP11-628J14.1,
LYPLAL1, MARCKSL1P2, STMP1, CMC2, SVIP, GNG11, PCDHGA10, CFAP161, NDUFAF4, CNTD1, RP11-179A10.2, PTCRA, GUCY1B1, CD226, TNNC2, AC007906.1, CCL5, CCDC175, TTC33, RP11-1180F24.1, PPBPP2, CAVIN2, TMEM40, PRR29, MPIG6B,
ENKUR, ZNF271P, BEND2, PTP4A2P2, PF4, DERA, ZFAND1, ACRBP, FOXP1, WHAMMP2, ANKRD55, RP11-142C4.5, PHACTR1, GGTA1P, CMTM5, TRAPPC3L, MTHFD2L, CXCR2P1, GRAP2, LIMS1, LY6G6F, AKAP19, PDE6H, GP9, HEPACAM,
BANK1, DNM3, RP3-370M22.8, RNASEK-C17orf49, NT5C3A, TRBV7-5, NT5C3AP1, RGS10, VN1R110P, PIP4K2A, METTL21EP, AP000705.8, ARMC3, FAM81B, SH3BGRL, UBE2F-SCLY, DYTN, TREML1, RARRES2P4, TLK1, E2F6P4, RP11-142C4.4, ACCSL, AGBL5, RP11-578F21.9,
F13A1, TUBB1, SPX, MED12L, ALOX12, MAGOHB, P2RY12, BPIFB3, GP6, DDX11L1, PIP4P2, GLYATL1P1, SH3BGRL2, GNG8, CLK3P2, SCGB1C2, ASB8, NRGN, GPR55, PCNP, PXT1, GP1BA, PLA2G12A, TPT1P4, LGALS12,
GP5, SELP, RAB4A, TM6SF1, RAB12, LMOD3, MLH3, UBXN11, H2AC6, TRPC2, RPL23AP37, DAPP1, SKAP2, MORC1, MAX, BTN3A2, RRM2P3, TRAPPC2, RD3L, MAP3K7CL, RAB37, WHAMMP3, RP11-550F7.1, SLC18A2, RGS6,
NAT8B, HNRNPA1P40, GLYATL1P2, CCT6A3P, ZNF185, TUBA8, CTD-3214H19.16, TLR5, RGS18, INKA1, OR2B2, OR2B6, EFHC2, FYB1, PRKAR2B, TP53TG3D, FRMD3, PSG2, LY6G5C, PCP2, ITGA2B, CCT6A2P, ELOVL7, MAFF, CPNE5,
UBE2W, CATSPER1, KCNJ15, RNF212B, PLAAT1, AP1S2, HACD4, TRBV5-4, ASS1P1, ESAM, C12orf76, AL356053.1, RP11-420K14.3, MPL, CARD16, EMC3, PF4V1, PLEKHA8P1, DDTL, CAPZA2, LANCL3, RBX1, FTH1P20, SRSF6, TMSB15A,
GSTA6P, MAPRE2, LSMEM1, ARL6IP5, MCUR1, PVALB, SRSF8, SIX3, BET1, ATL1, GP1BB, UBE2B, SCFD2, HMGB1P5, MARCHF2, LOXHD1, OST4, AF146191.1, RSPH14, TRBV28, TRBV7-2, TMEM140, TMC1, TMEM91, SCGB1C1,
MMD, KIF2A, PTGES3L, ZNF438, DDX11L2, PRUNE1, TBPL1, DDX11L9, SNAP23, P2RX1, MIR1199, CYP2F2P, JSRP1, TRBV7-4, FAM30C, CTD-3092A11.1, ZMYND12, NEXN, PDCD10, CETN4P, RSPH9, UBE2F, NCBP2L, TBXA2R, VAMP7,
PPBP, PSTPIP2, DDX11L16, RP11-578C11.2, DCD, AC097711.1, YPEL5, CNST, H1-6, STON2, NDUFAF3, MTURN, FAM133DP, RP1-34B20.4, SMIM5, H3-3A, PCMTD1, FKBP1C, AP003068.18, KIF28P, SEC14L5, TRAPPC1, RP11-420K14.2, KIFAP3, MYZAP,
DRC7, TXNL4B, KCNA3, CARD19, GABARAPL2, ZNF365, SLFN14, SNN, AKIRIN2, IL25, DIMT1, ARHGAP18, ACSBG1, CCDC7, RSU1, SLC6A4, CABP5, NIPSNAP3B, GLA, SLITRK4, OR2L13, GLYATL2, CPNE4, TRIM13, RUFY1
